Disease: Coralliform cataract
Species: Homo sapiens
Database: Orphanet rare diseases and associated genes
Identifier: ORPHA:98990
Parent terms: is a Early-onset partial cataract

Associated genes (1):
- CRYGD (crystallin gamma D): disease-causing germline mutation(s), PMID:21552497 PMID:18334953
